Organism: Homo sapiens
Source: Harmonizome dataset GO Biological Process Annotations 2015
Set type: biological process

Genes (557):
TGFB1, ALOX15B, CRYAB, SAV1, OSM, ITCH, NIPBL, GPAT4, RPS6KB1, LATS2, SOCS2, NKX6-1, HRG, GATA6, TAF9B, SERP1, CCN2, KIF14, C10orf90, TFCP2L1, HTRA3, ADRB3, CHD7, PLAC8, HTRA4,
MUL1, SHC1, BBS2, SPOCK1, PAK2, NPPC, SCGB3A1, IGFBP5, FOXC2, TAF9, BNIPL, FBLN5, BCAR1, AKT1, MT1G, FTO, LMTK1, ST7L, MCTS1, AGRN, IGFBP7, CSNK2A1, CDKN1A, FGF2, PLXNA3,
UCN, GJA1, TGFBR2, STAT5A, CCDC85B, TP73, BCL2, STK11, MYH6, MKKS, STK4, GDF9, DCC, NPY1R, SFRP5, KIF26A, NDUFS3, EXOSC4, BAP1, GHRL, GDF2, CREB1, DNAJB2, OMG, ZMAT3,
BASP1, BLZF1, WDR36, MT3, STK3, ADAM15, RUVBL2, MTPN, IL12B, FOXK1, CAPRIN2, CSNK2A3, AKAP6, MSTN, BRMS1L, URI1, SMARCA2, DNAJC2, ADIPOR2, EAF2, SOCS5, BARHL2, SUPV3L1, SPR, CDKN2D,
ZNF639, GAS6, MSX1, FGF9, CACNA1C, NOD2, JADE1, MEF2C, SIPA1, CAV3, TSPYL2, LEF1, TWF2, STC2, HDAC3, CSF1, IL7, ATP8A2, COL14A1, SERPINE2, PRKCQ, TCF7L2, CD36, NTRK3, DCAF1,
MAPT, BDKRB1, RAG2, INSR, HBEGF, IGSF11, S100A8, MT1E, ENO1, CACNA2D2, CDH4, ZPR1, PRSS2, FGFR3, ACACB, PARP1, PLXNA4, CELF1, ALOX12, NAIF1, BRD8, CISH, HOXB13, CAMK2D, GREM1,
CSPG5, CDK1, ACTL6A, MMP14, ZP3, PLCB1, ADIPOR1, CRLF3, TBX5, CGREF1, SOCS6, ARX, SEMA7A, NPPB, CAMP, MACROH2A2, SFRP2, MEN1, LTBP4, RBPJ, BCL6, MYOCD, SPP1, WT1, IGFBP2,
STAT5B, TBX2, HTRA2, GDF5, BDNF, MT1H, SOCS1, LGI1, WNT3A, EI24, CXCL16, NRG3, TLE5, DIO3, PI16, PTPN11, MAP2K5, DRD3, MPO, BBS4, CCN3, DUSP6, MAEL, PTEN, TKT,
SOX17, GAS1, EPC1, ING3, WNT3, NRK, SLIT3, CDHR2, TSG101, SOCS4, IL17RB, MYL2, RASGRP2, HMGA2, IGFBPL1, RBBP7, RNF6, TMEM8B, MAP1B, SEMA5A, S100A9, OSGIN1, WWC1, MT1X, YEATS4,
CEP43, NRCAM, ANAPC2, CDK5R1, PAFAH1B1, TNR, NDRG3, NKX2-5, FGF8, LEP, ISLR2, GAMT, ACVR1B, FOXS1, CYP27B1, RERG, IGFBP6, NTN1, AVP, PPP2CA, PSRC1, TFRC, CAPN3, PML, ERBB2,
NET1, PTK2B, BMP4, SLIT2, RTN4, KRT17, CYBA, APP, CD320, TNK1, PRLH, WNT11, HDAC2, ADNP2, GATA4, DRAXIN, HLX, ADAM10, PPT1, CDK5, CXCL12, DDX3X, SEMA4F, APBB2, DNPH1,
CRIM1, CDKN2AIP, DCSTAMP, LGMN, IGF1, APOE, IL9, GHRHR, MORF4L1, ELANE, PPARD, TRO, IL10, GHSR, CTSG, F2, HOPX, IGFBP1, EXTL3, NDN, SLC6A4, MAD2L2, MORF4L2, CCNB1, SOCS3,
SERTAD3, TAOK2, CDKN1B, DRD2, POU1F1, TRIM32, ULK1, IP6K2, MT2A, NOTCH1, LIMK1, BCL2L11, MBL2, HIF1A, ARMC10, RACK1, APBB1, SMAD3, RPS6KA3, INHBA, TCHP, CDKL5, ESR2, GH1, FGF13,
CARM1, MELTF, SIRT1, ENPP1, SLC25A33, RAB33B, LTA, MT1B, TGFBR1, GOLGA4, HTRA1, FGFR1, DCBLD2, SOX15, CHPT1, SIX4, TNKS2, CDKN2A, KAT5, PSMD10, ADAM17, PRAME, CCN1, BMP10, UTS2R,
PHB1, WNT5A, TNFRSF12A, MBD5, GJD4, FXN, SH3BP4, CIB1, DMAP1, FLVCR1, CREG1, MACF1, FGFR2, SLC44A4, HEPACAM, GAL, GPAM, PTK6, GAP43, SIX1, SRF, SERTAD2, CDKN2C, HYAL2, MT1A,
NDUFA13, DERL2, EXOSC2, DCUN1D3, CDA, SOCS7, E4F1, RPS6KA1, TP53, NOL8, NOG, ESM1, PPIB, IGFBP3, HPN, NPR1, TGFB2, ATXN2, YAP1, RND2, ING2, DSCAM, FRZB, ULK2, ANKRD26,
ERBB4, HNF1B, FXYD2, PROX1, SGK1, CCN4, HYAL1, IKZF1, PPP1R1C, H3-5, DAB2IP, GHRH, NCOR1, DNM2, SEMA3F, STAT3, IGFBP4, CDK11A, WNT10B, RAI1, PNPT1, GSK3A, SFN, DACT3, SEMA4D,
GPC3, GSK3B, MRGBP, SEMA3A, INS, HSF1, ADRB2, ATRN, HEY2, POR, FOXC1, NRP1, CDKL3, FAM107A, ING5, TP53TG5, SMARCA4, IRF8, EBAG9, TMC8, TBX20, FBP1, CTTN, PIK3CA, SASH3,
MEGF8, ARHGEF11, AGTR2, VEGFA, ENOX2, H1-5, INO80, TRPV2, NEDD9, CCN5, KCTD11, MT1M, IL2, GPR21, SFRP1, IFNG, NDEL1, TMEM97, MYOD1, IHH, LPAR3, ACVRL1, PPP2R1A, ADRB1, WNT2,
ING4, PTK2, KAZALD1, BLTP1, PLCE1, TIRAP, RAB11A, NME6, WFDC1, UBE2E3, SOD1, EXOSC9, TSPYL5, AVPR1A, CCN6, IST1, USP47, NKD1, LMX1A, TTL, NPPA, NGF, SGPL1, NSMCE3, SGK2,
OGFR, TNF, BTG1, RBP4, FGF20, AGT, WWC2, DDR1, EGLN2, AGTR1, LRP12, ARHGAP4, FN1, MACROH2A1, GNG4, SLC9A1, PHIP, TLR2, RUVBL1, ILK, BMPR2, ING1, WWC3, PAPPA2, FLCN,
SPART, SLIT1, BST2, PPP1R9B, SPTBN4, GHR, WFS1, TRIM40, YBX3, PTCH1, PRL, MUSK, PPARG, HNF4A, IL9R, LBP, SLC6A3, SPHK1, MT1F, FHL1, SMAD4, PTPRJ, CD38, PPM1F, HDGFL2,
AFG3L2, CDK11B, POU3F2, STRA8, MGLL, WRN, HEMK2

Gene list: regulation of growth
Any process that modulates the frequency, rate or extent of the growth of all or part of an organism so that it occurs at its proper speed, either globally or in a specific part of the organism's development. (Gene Ontology, GO_0040008)
Link: http://amigo.geneontology.org/amigo/term/GO:0040008
